Organism: Candida parapsilosis CDC317
Source: Gene Ontology annotations
Aspect: biological process
Evidence codes: IEA electronic annotation

Genes annotated directly (1):
- RNH35 (ribonuclease H2 catalytic subunit): acts upstream of or within, IEA

GO term: mismatch repair involved in maintenance of fidelity involved in DNA-dependent DNA replication
A mismatch repair process that corrects errors introduced that ensures the accuracy of DNA replication.
Identifier: GO:0070716
Parent terms: is a mismatch repair; part of DNA-templated DNA replication maintenance of fidelity
Child terms with annotated genes: ribonucleotide excision repair (1)
